Organism: Drosophila melanogaster
Source: Alliance of Genome Resources curated wild-type expression

Genes expressed here (1):
- fra (frazzled): (pupal stage P7, immunohistochemistry) PMID:22794263

Structure: rhabdomere R6
Any rhabdomere (FBbt:00004212) that is part of some photoreceptor cell R6 (FBbt:00004223).
Identifier: FBbt:00004224
Parent terms: is a rhabdomere of eye photoreceptor cell; part of photoreceptor cell R6
